# protein polyubiquitination

Organism: Saccharomyces cerevisiae S288C
Source: Gene Ontology annotations
Aspect: biological process
Evidence codes: IBA biological aspect of ancestor; IDA direct assay; IEA electronic annotation; IGI genetic interaction; IMP mutant phenotype; IPI physical interaction; TAS traceable author statement

Addition of multiple ubiquitin groups to a protein, forming a ubiquitin chain.

Genes annotated directly (24):
- BUL1 (ubiquitin-ubiquitin ligase BUL1): involved in, IMP PMID:8668140
- BUL2 (ubiquitin-ubiquitin ligase BUL2): involved in, IMP PMID:9931424
- CDC34 (SCF E2 ubiquitin-protein ligase catalytic subunit CDC34): involved in, IDA PMID:1848239; IBA
- GPB1 (Gpb1p): involved in, IDA PMID:20160012
- GRR1 (SCF ubiquitin ligase complex subunit GRR1): involved in, IMP PMID:16093347; IGI with CDC34 PMID:9499404
- HUL4 (putative E3 ubiquitin-protein ligase HUL4): involved in, IEA
- HUL5 (ubiquitin-ubiquitin ligase HUL5): involved in, IDA PMID:17190603; IDA PMID:21983566; IEA; IBA
- LEE1 (Lee1p): involved in, IEA
- MET30 (ubiquitin-binding SDF ubiquitin ligase complex subunit MET30): involved in, IDA PMID:33443148; IMP PMID:9716410
- MMS2 (E2 ubiquitin-conjugating protein MMS2): involved in, IDA PMID:10089880; IPI with UBC13 PMID:10089880
- MOT2 (CCR4-NOT core ubiquitin-protein ligase subunit MOT2): involved in, IDA (has input JHD2) PMID:19346402; IMP (has input JHD2) PMID:19346402
- MPE1 (cleavage polyadenylation factor subunit MPE1): involved in, IMP (has input YSH1) PMID:32009536
- PEX10 (ubiquitin-protein ligase peroxin 10): involved in, IDA PMID:35768507
- PEX12 (ubiquitin-protein ligase peroxin 12): involved in, IDA (part of proteasome-mediated ubiquitin-dependent protein catabolic process) PMID:35768507
- PEX2 (ubiquitin-protein ligase peroxin 2): involved in, IDA PMID:19687296
- RAD5 (DNA helicase RAD5): involved in, IDA PMID:19706603
- SSA1 (Hsp70 family ATPase SSA1): involved in, IDA PMID:20462952
- UBC11 (putative E2 ubiquitin-protein ligase UBC11): involved in, TAS PMID:8982460; IBA
- UBC13 (E2 ubiquitin-conjugating protein UBC13): involved in, IDA PMID:10089880
- UBC4 (E2 ubiquitin-conjugating protein UBC4): involved in, IMP PMID:17550898; IBA
- UBC5 (E2 ubiquitin-conjugating protein UBC5): involved in, IDA PMID:2154373; IBA
- UBC6 (E2 ubiquitin-conjugating protein UBC6): involved in, IMP PMID:19345192; IBA
- UBR1 (E3 ubiquitin-protein ligase UBR1): involved in, IMP PMID:10581257; IDA PMID:20462952; IMP PMID:2209542; IDA PMID:34789879
- UBR2 (putative ubiquitin-protein ligase UBR2): involved in, IDA (has input RPN4) PMID:15504724; IMP (has input RPN4) PMID:15504724

Genes annotated directly: involved in, IBA (8):
- RAD6 (E2 ubiquitin-conjugating protein RAD6)
- UBC1 (E2 ubiquitin-conjugating protein UBC1)
- PEX4 (E2 ubiquitin-protein ligase peroxin 4)
- UBC7 (E2 ubiquitin-conjugating protein UBC7)
- RAD28 (Rad28p)
- UFD4 (putative ubiquitin-protein ligase UFD4)
- IPA1 (putative polyadenylation protein)
- UBC8 (E2 ubiquitin-conjugating protein UBC8)

Further genes annotated to more specific terms (10):
HEL2, ITT1, HRD1, RSP5, PRP19, APC1, UFD2, APC5, APC2, APC4

Identifier: GO:0000209
Synonyms: protein polyubiquitinylation; protein polyubiquitylation
Parent terms: is a protein ubiquitination
Child terms with annotated genes: protein K29-linked ubiquitination (1); protein K63-linked ubiquitination (5); protein K48-linked ubiquitination (2); protein K11-linked ubiquitination (4); protein K6-linked ubiquitination (1)
